normal growth on epirubicin
Schizosaccharomyces pombe, PomBase single-locus phenotype annotations

A phenotype in which vegetative cell population growth is normal (i.e. indistinguishable from wild type) in a medium containing epirubicin.

Identifier: FYPO:0003680
Synonyms: normal cell population growth in presence of epirubicin; normal cell population growth on 4'-epidoxorubicin; normal cell population growth on epirubicin; normal vegetative cell population growth on epirubicin
Parent terms: is a normal vegetative cell population growth

Genes whose perturbation gives this phenotype (1):
- cor1 (cornichon family protein): cor1delta (deletion, cell growth assay) PMID:24059229
